Organism: Macaca mulatta
Source: Gene Ontology annotations
Aspect: molecular function
Evidence codes: IBA biological aspect of ancestor; IEA electronic annotation; ISS sequence or structural similarity

Genes annotated directly (6):
- ABCG2 (ATP binding cassette subfamily G member 2): enables, IBA; ISS
- RTBDN (retbindin): enables, IBA
- SLC22A14 (solute carrier family 22 member 14): enables, IEA
- SLC52A1 (solute carrier family 52 member 1): enables, IEA
- SLC52A2 (solute carrier family 52 member 2): enables, IEA; IBA
- SLC52A3 (solute carrier family 52 member 3): enables, IBA; IEA

GO term: riboflavin transmembrane transporter activity
Enables the transfer of riboflavin from one side of a membrane to the other. Riboflavin (vitamin B2) is a water-soluble B-complex vitamin, converted in the cell to FMN and FAD, cofactors required for the function of flavoproteins.
Identifier: GO:0032217
Parent terms: is a vitamin transmembrane transporter activity
